# Primary angiitis of the central nervous system

Organism: Homo sapiens
Source: Enrichr library Rare Diseases AutoRIF ARCHS4 Predictions
Set type: genes associated with a disease
Resource: https://amp.pharm.mssm.edu/geneshot/

Genes (200):
ADH1A, MYO9B, RAB35, VASP, ACSM5, WDR1, ANXA11, ZDHHC5, ARHGEF11, FLII, APOA5, AFM, NAGLU, CFHR4, ADAM15, INF2, ABCD1, EHBP1L1, PAH, SLC4A2, ZNF710, TMEM63B, C4BPA, SERPINC1, USF2,
FCGRT, C3P1, CD93, SAA4, KIF1C, HSD17B6, APCS, AGXT, ARHGEF10L, ORM2, C2, ENG, GPT, ACSL1, PPP6R2, HPX, PLEKHM2, NDST1, CHMP4B, IGF2R, PC, EPHX1, SDF4, PHRF1, FGB,
ACP2, MYO18A, ZNF865, ANGPTL3, SBNO2, TMBIM1, GRINA, F9, PLG, DNASE1L1, NUCB1, ARG1, PSAP, PPIF, MGAT4B, MBL2, CAPZB, CFHR5, TRIM25, VNN1, CYP27A1, EHD4, TNIP1, WDR81, ECE1,
NFE2L1, LASP1, SMG5, PRKACA, MTND4P20, CTSD, LDHD, APH1A, SLC25A47, P4HB, MAN2B1, C6, CYP2E1, SPHK1, PIEZO1, AKT1, STAB1, H6PD, TRIP10, CYP4A11, UPF1, SLC38A10, STEAP3, SLC66A2, CENPB,
CFHR3, ARHGEF2, GAK, SDS, ANAPC2, GRN, OGDH, NINJ1, PPP1R9B, GAA, SZRD1, CTSB, HAL, SLC22A1, SEC61A1, POR, MAT1A, DNM2, ESRRA, CD14, PNPLA6, CREG1, STK40, TDO2, ISY1-RAB43,
GRAMD4, ORM1, TWF2, ITIH4, HPR, C8A, ARHGAP31, CTSZ, ELF4, NOP9, FTCD, TCIRG1, SLCO1B1, FURIN, PLEKHO2, RP5-966M1.6, MAP3K11, TPCN1, SUPT6H, TPD52L2, TMEM127, MINK1, AGPAT3, RAB5C, OSGIN1,
CDC37, ABCB11, ITIH1, MAPKAPK2, ARAP1, TAOK2, OGFR, FGA, CLCN7, CEBPB, PACSIN2, GNAI2, CFHR2, TGFB1, SEC16B, SIRPA, C9, FHOD1, RXRA, IL13RA1, RAPGEF1, HAO1, PLXND1, FGL1, MGAT1,
LAMP1, CLUH, MFN2, PDGFB, XAB2, TOM1, CYP2C8, CYP2C9, TLN1, UGT1A4, ALDH4A1, CPB2, IFI30, ACADVL, HJV, MYH9, DPYS, AP1B1, SCAF1, SQOR, C8B, GLYCTK, MOGS, APOC1, SLC15A3
